microRNA set: regulation of circadian sleep/wake cycle, non-REM sleep (GO:0045188)
Species: Homo sapiens
Database: miEAA, GO Annotations indirect mature

microRNAs (78):
hsa-let-7a-5p, hsa-miR-1225-3p, hsa-miR-1225-5p, hsa-miR-1229-5p, hsa-miR-1253, hsa-miR-125b-5p, hsa-miR-128-3p, hsa-miR-129-1-3p, hsa-miR-129-2-3p, hsa-miR-1301-3p, hsa-miR-1303, hsa-miR-130a-3p, hsa-miR-130b-3p, hsa-miR-149-5p, hsa-miR-193b-3p, hsa-miR-21-5p, hsa-miR-216b-5p, hsa-miR-221-5p, hsa-miR-223-3p, hsa-miR-301a-3p, hsa-miR-301b-3p, hsa-miR-302a-3p, hsa-miR-302b-3p, hsa-miR-302c-3p, hsa-miR-302d-3p,
hsa-miR-302e, hsa-miR-30b-5p, hsa-miR-31-5p, hsa-miR-3123, hsa-miR-3128, hsa-miR-3189-3p, hsa-miR-335-5p, hsa-miR-339-5p, hsa-miR-3529-5p, hsa-miR-365a-5p, hsa-miR-365b-5p, hsa-miR-3666, hsa-miR-372-3p, hsa-miR-373-3p, hsa-miR-375-3p, hsa-miR-379-5p, hsa-miR-3925-5p, hsa-miR-4295, hsa-miR-4451, hsa-miR-4475, hsa-miR-4536-5p, hsa-miR-454-3p, hsa-miR-4650-3p, hsa-miR-4670-3p, hsa-miR-4687-5p,
hsa-miR-4696, hsa-miR-4775, hsa-miR-4799-5p, hsa-miR-484, hsa-miR-519a-3p, hsa-miR-519b-3p, hsa-miR-519c-3p, hsa-miR-520a-3p, hsa-miR-520b-3p, hsa-miR-520c-3p, hsa-miR-520d-3p, hsa-miR-520e-3p, hsa-miR-555, hsa-miR-577, hsa-miR-580-3p, hsa-miR-6077, hsa-miR-6079, hsa-miR-615-3p, hsa-miR-619-3p, hsa-miR-6770-5p, hsa-miR-6779-3p, hsa-miR-6809-5p, hsa-miR-7-5p, hsa-miR-708-5p, hsa-miR-7851-3p,
hsa-miR-8073, hsa-miR-874-3p, hsa-miR-93-3p
